Organism: Caenorhabditis elegans
Source: WormEnrichr library GO Biological Process AutoRIF
Set type: genes linked to the term through PubMed papers that mention both

Genes (22):
- unc-78 (Actin-interacting protein 1)
- saps-1 (Serine/threonine-protein phosphatase 6 regulatory subunit)
- gpr-1 (G-protein regulator 1)
- spc-1 (Spectrin alpha chain)
- pat-2 (Integrin alpha pat-2)
- atn-1 (Alpha-actinin, sarcomeric)
- pat-3 (Integrin beta pat-3)
- sma-1 (Spectrin beta chain)
- lin-5 (Spindle apparatus protein lin-5)
- tln-1 (FERM domain-containing protein;I/LWEQ domain-containing protein;Talin central domain-containing protein)
- mrck-1 (Serine/threonine-protein kinase mrck-1;non-specific serine/threonine protein kinase)
- pak-1 (Serine/threonine-protein kinase pak-1)
- par-6 (Partitioning defective protein 6)
- mlc-4 (Myosin regulatory light chain)
- pph-6 (Serine/threonine-protein phosphatase 6 catalytic subunit)
- vab-19 (ANK_REP_REGION domain-containing protein)
- dbn-1 (DreBriN 1/DreBriN-like (where Drebrin is from Developmentally REgulated BRaIN protein) family homolog)
- let-502 (Rho-associated protein kinase let-502)
- mlc-5 (Myosin-2 essential light chain)
- pkc-3 (Protein kinase C-like 3)
- nmy-2 (Myosin-11)
- dyn-1 (Dynamin)

Gene set: regulation of actin cytoskeleton organization (GO:0032956)
